# DNMT3B (DNA methyltransferase 3 beta) (part 2 of 3)

Organism: Homo sapiens
Source: TFLink, small- and large-scale evidence

Targets, continued:
GRHL2 GRHPR GRIA2 GRID1 GRID2IP GRIK2 GRIK5 GRIN1 GRIN2B GRIPAP1 GRK1 GRK2 GRK4 GRK5 GRK6 GRM1 GRM2 GRM4 GRM6 GRN GRPEL1 GRPEL2 GRWD1 GSAP GSDMD
GSE1 GSK3A GSK3B GSPT1 GSR GSTA4 GSTCD GSTM2 GSTM4 GSTO2 GSTP1 GSTZ1 GSX1 GTF2A1 GTF2A2 GTF2B GTF2F1 GTF2F2 GTF2H1 GTF2H3 GTF2H4 GTF2I GTF2IRD1 GTF3A GTF3C1
GTF3C2 GTF3C3 GTF3C4 GTF3C5 GTF3C6 GTPBP1 GTPBP10 GTPBP2 GTPBP3 GTPBP4 GTPBP6 GTPBP8 GTSE1 GTSF1 GUCA1A GUCA2B GUCD1 GUK1 GUSB GVQW3 GXYLT1 GYG1 GYG2 GYS1 GZF1
H1-10 H1-2 H1-4 H1-5 H1-8 H2AC11 H2AC12 H2AC20 H2AC21 H2AC25 H2AC4 H2AC6 H2AC7 H2AJ H2AX H2AZ1 H2AZ2 H2BC11 H2BC12 H2BC15 H2BC17 H2BC18 H2BC21 H2BC26 H2BC3
H2BC4 H2BC5 H2BW2 H3-3A H3C1 H3C15 H4C1 H6PD HAAO HABP2 HACD1 HACD2 HACD3 HACE1 HACL2 HADHA HAGH HAL HAP1 HAPSTR1 HARBI1 HARS2 HASPIN HAT1 HAUS1
HAUS2 HAUS3 HAUS4 HAUS5 HAUS6 HAUS7 HAUS8 HAVCR2 HBEGF HCFC1 HCFC1R1 HDAC1 HDAC10 HDAC11 HDAC2 HDAC4 HDAC5 HDAC6 HDAC7 HDAC9 HDGF HDGFL1 HDGFL2 HDHD5 HDLBP
HEATR1 HEATR3 HEATR5A HECTD1 HECTD3 HECTD4 HELB HELQ HELZ2 HEMK2 HERC1 HERC2 HERC3 HERC5 HERPUD1 HERPUD2 HES1 HES2 HES4 HESX1 HEXA HEXD HEXIM1 HEXIM2 HGFAC
HGH1 HGS HHAT HHATL HHEX HIBADH HIC1 HIF1A HIF3A HIGD1A HIGD2A HILPDA HINFP HINT3 HIP1 HIP1R HIRA HIRIP3 HJURP HJV HK3 HLA-B HLA-DMA HLA-DOA HLCS
HLF HLTF HM13 HMBOX1 HMBS HMCES HMG20B HMGA1 HMGA2 HMGB1 HMGB2 HMGCR HMGCS1 HMGN3 HMGN4 HMGXB3 HMGXB4 HMMR HMOX1 HMOX2 HNF1A HNF4A HNF4G HNMT HNRNPA0
HNRNPA1 HNRNPA2B1 HNRNPA3 HNRNPAB HNRNPC HNRNPD HNRNPDL HNRNPF HNRNPH1 HNRNPH3 HNRNPK HNRNPL HNRNPLL HNRNPM HNRNPR HNRNPU HNRNPUL1 HNRNPUL2 HNRNPUL2-BSCL2 HOMER1 HOMER2 HOMER3 HOMEZ HOOK2 HOOK3
HOXA4 HOXA6 HOXC10 HOXC13 HOXD1 HOXD11 HP1BP3 HPCAL1 HPF1 HPN HPS1 HPS3 HPS4 HPS5 HPS6 HR HRAS HRH1 HRH3 HROB HS1BP3 HS3ST1 HS3ST2 HS3ST3B1 HS6ST1
HSBP1L1 HSD17B11 HSD17B12 HSD17B14 HSD17B8 HSD3B7 HSDL1 HSDL2 HSF1 HSF2 HSF2BP HSF4 HSP90AA1 HSP90AB1 HSPA1A HSPA1B HSPA1L HSPA2 HSPA4 HSPA4L HSPA5 HSPA8 HSPA9 HSPB1 HSPB6
HSPBAP1 HSPBP1 HSPD1 HSPE1 HSPE1-MOB4 HSPG2 HSPH1 HTD2 HTR1A HTR5A HTR7 HTRA2 HTT HUS1 HUWE1 HYAL3 HYCC1 HYCC2 HYI HYOU1 IARS1 IBA57 ICAM1 ICE1 ICE2
ICMT ID1 ID2 ID3 IDE IDH1 IDH3A IDH3B IDH3G IDI1 IDNK IDUA IER2 IER3 IER3IP1 IER5 IER5L IFFO1 IFI35 IFITM10 IFNAR1 IFNGR1 IFRD1 IFRD2 IFT122
IFT140 IFT172 IFT20 IFT27 IFT38 IFT52 IFT54 IFT56 IFT74 IGDCC4 IGF1R IGF2BP1 IGF2BP2 IGF2BP3 IGF2R IGFALS IGFBP1 IGFBP2 IGFL4 IGHMBP2 IGLV3-22 IGLV6-57 IGSF23 IGSF9 IGSF9B
IK IKBKB IKZF3 IKZF4 IKZF5 IL17RB IL17RC IL17RD IL18 IL1A IL1R1 IL1RAP IL1RN IL20RB IL23A IL32 IL34 IL36R IL37 IL40 IL4I1 IL4R IL5 IL5RA IL6R
IL6ST ILF2 ILF3 ILK ILKAP ILRUN IMMP1L IMMT IMP3 IMP4 IMPA2 IMPACT IMPDH2 INAFM1 INAFM2 INAVA INCA1 INCENP INF2 ING1 ING2 ING3 ING5 INHBB INHBE
INKA1 INKA2 INMT INO80 INO80B INO80B-WBP1 INO80C INO80D INO80E INPP4A INPP4B INPP5A INPP5B INPP5D INPP5F INPP5K INPPL1 INS INS-IGF2 INSIG2 INSM2 INSR INSYN1 INTS1 INTS10
INTS11 INTS12 INTS13 INTS14 INTS15 INTS2 INTS3 INTS4 INTS5 INTS6 INTS6L INTS8 INTS9 IP6K1 IP6K2 IPMK IPO11 IPO13 IPO4 IPO5 IPO7 IPO8 IPO9 IPPK IQANK1
IQCB1 IQCC IQCE IQCH IQCN IQGAP1 IQGAP2 IQSEC3 IRAK1 IRAK4 IREB2 IRF1 IRF2 IRF2BP1 IRF2BP2 IRF2BPL IRF3 IRF6 IRF7 IRF9 IRGQ IRS1 IRS2 IRX3 IRX4
ISCA1 ISCA2 ISCU ISG15 ISG20 ISG20L2 ISL2 ISLR2 ISM1 ISM2 ISOC1 ISOC2 IST1 ISY1 ISYNA1 ITCH ITGA3 ITGA5 ITGA6 ITGA7 ITGA9 ITGAE ITGAV ITGB1BP1 ITGB2
ITGB4 ITGB5 ITGB8 ITIH4 ITIH5 ITK ITM2C ITPA ITPKA ITPKC ITPR1 ITPR2 ITPRID2 ITPRIP ITPRIPL2 ITSN1 ITSN2 IVD IVNS1ABP IWS1 IZUMO4 JADE2 JAG1 JAG2 JAGN1
JAK1 JAK3 JAKMIP1 JARID2 JDP2 JMJD1C JMJD4 JMJD6 JMJD7 JMJD8 JMY JOSD1 JOSD2 JPT1 JPT2 JRK JSRP1 JTB JUNB JUND JUP KANK2 KANSL1 KANSL1L KANSL2
KANSL3 KARS1 KAT14 KAT2A KAT5 KAT6A KAT7 KAT8 KATNA1 KATNAL2 KATNB1 KATNBL1 KATNIP KAZALD1 KBTBD13 KBTBD3 KBTBD4 KBTBD6 KBTBD7 KBTBD8 KCNAB2 KCNB1 KCNC1 KCNC3 KCNC4
KCNG2 KCNG3 KCNH1 KCNH3 KCNH6 KCNH7 KCNIP2 KCNJ14 KCNJ5 KCNK12 KCNK6 KCNN1 KCNN2 KCNQ1 KCNQ2 KCNS2 KCNT1 KCP KCTD10 KCTD11 KCTD14 KCTD15 KCTD16 KCTD17 KCTD2
KCTD20 KCTD3 KCTD5 KCTD7 KCTD8 KDELR2 KDF1 KDM1A KDM2A KDM2B KDM3A KDM3B KDM4A KDM4B KDM5A KDM5B KDM5C KDM6B KDM7A KDSR KEAP1 KEL KHDC1 KHDC3L KHDC4
KHDRBS1 KHDRBS3 KHK KHNYN KHSRP KIAA0319L KIAA0513 KIAA0586 KIAA0753 KIAA0930 KIAA1143 KIAA1191 KIAA1586 KIAA1614 KIAA1671 KIAA1958 KIAA2013 KICS2 KIDINS220 KIF11 KIF12 KIF13A KIF15 KIF16B KIF17
KIF18A KIF18B KIF1A KIF1B KIF1C KIF20B KIF21A KIF21B KIF22 KIF25 KIF27 KIF2A KIF2C KIF5A KIF5B KIF5C KIF7 KIF9 KIFBP KIFC1 KIFC2 KIFC3 KIZ KLC1 KLC2
KLC4 KLF10 KLF11 KLF16 KLF4 KLF6 KLF7 KLHDC10 KLHDC2 KLHDC3 KLHDC4 KLHDC7A KLHDC8B KLHL11 KLHL17 KLHL18 KLHL20 KLHL21 KLHL22 KLHL23 KLHL24 KLHL25 KLHL27 KLHL28 KLHL29
KLHL30 KLHL36 KLHL42 KLHL7 KLHL9 KLK8 KLKB1 KLLN KLRG1 KMT2B KMT2D KMT2E KMT5A KMT5B KMT5C KNDC1 KNL1 KNOP1 KNSTRN KNTC1 KPNA1 KPNA2 KPNA3 KPNA4 KPNA5
KPNA6 KPNB1 KPTN KRABD2 KRABD3 KRABD5 KRAS KRCC1 KREMEN1 KRI1 KRR1 KRT13 KRT14 KRT16 KRT17 KRT18 KRT19 KRT5 KRT6A KRT7 KRT73 KRT8 KRT80 KRT86 KRTAP10-2
KRTAP12-3 KRTAP17-1 KRTAP4-2 KRTDAP KSR1 KTN1 KXD1 KYAT1 KYAT3 L1CAM L2HGDH L3MBTL1 L3MBTL2 LACC1 LACTB2 LAD1 LAMA5 LAMB2 LAMB3 LAMC1 LAMC2 LAMC3 LAMP1 LAMTOR1 LAMTOR5
LANCL1 LANCL2 LAP3 LAPTM4A LAPTM4B LARGE2 LARP1 LARP1B LARP4B LARS1 LARS2 LASP1 LAT LATS1 LATS2 LCA5 LCA5L LCAT LCE1B LCK LCLAT1 LCMT1 LCMT2 LCN1 LCN10
LCN12 LCN2 LCN6 LCN9 LCNL1 LCOR LDAF1 LDAH LDB1 LDB3 LDHA LDHAL6B LDLR LDLRAD3 LDLRAD4 LDLRAP1 LEFTY1 LEFTY2 LEMD2 LEMD3 LENG8 LEO1 LETM1 LETMD1 LGALS3BP
LGMN LGR4 LGR5 LHFPL5 LHPP LHX3 LHX4 LIAS LIAT1 LIG1 LIG3 LIG4 LILRB3 LIMA1 LIME1 LIMK1 LIMK2 LIMS1 LIMS2 LIN28A LIN37 LIN54 LIN7B LIN7C LINGO1
LINS1 LIPA LIPE LIPT1 LIPT2 LITAF LITAFD LLGL2 LLPH LMAN1 LMAN1L LMAN2 LMAN2L LMBR1 LMBR1L LMBRD2 LMCD1 LMF1 LMF2 LMLN LMNA LMNB1 LMNB2 LMNTD1 LMNTD2
LMO4 LMTK1 LMTK2 LNPEP LNPK LNX1 LNX2 LOC102723971 LOC102724159 LOC102724560 LOC112694756 LOC400499 LONP1 LONP2 LONRF1 LOXL2 LPCAT1 LPCAT3 LPCAT4 LPIN1 LPIN2 LPIN3 LPXN LRAT LRATD1
LRATD2 LRCH3 LRCH4 LRGUK LRIF1 LRIG1 LRIG2 LRIG3 LRMDA LRP1 LRP10 LRP11 LRP12 LRP2BP LRP5 LRP5L LRP6 LRP8 LRPAP1 LRPPRC LRR1 LRRC1 LRRC14 LRRC14B LRRC23
LRRC27 LRRC28 LRRC37A3 LRRC40 LRRC41 LRRC45 LRRC46 LRRC47 LRRC56 LRRC57 LRRC58 LRRC59 LRRC71 LRRC72 LRRC75B LRRC8A LRRC8B LRRC8C LRRC8D LRRC8E LRRFIP1 LRRFIP2 LRRIQ3 LRRK1 LRSAM1
LRTM2 LRWD1 LSG1 LSM1 LSM10 LSM11 LSM14A LSM14B LSM2 LSM4 LSM5 LSM6 LSM7 LSM8 LSP1 LSR LSS LTA4H LTAP1 LTB4R LTB4R2 LTBP1 LTBP3 LTBP4 LTBR
LTO1 LTV1 LUC7L LUC7L2 LUC7L3 LUZP1 LXN LY6E LY6G5B LYAR LYNX1 LYPD3 LYPD5 LYPLA2 LYPLAL1 LYRM1 LYRM2 LYRM4 LYRM7 LYSET LYSMD1 LYSMD3 LYSMD4 LZIC LZTR1
LZTS3 M6PR MAB21L4 MACC1 MACF1 MACROD1 MACROH2A1 MACROH2A2 MAD1L1 MAD2L1 MAD2L1BP MADCAM1 MADD MAEA MAF MAF1 MAFA MAFB MAFF MAFG MAFK MAG MAGEC3 MAGED1 MAGEF1
MAGOH MAGOHB MAIP1 MAMDC4 MAML1 MAML3 MAN1A1 MAN1A2 MAN1B1 MAN2A2 MAN2B1 MAN2C1 MANBAL MANF MAP1LC3B MAP1S MAP2K1 MAP2K2 MAP2K3 MAP2K4 MAP2K5 MAP2K6 MAP2K7 MAP3K10 MAP3K11
MAP3K12 MAP3K14 MAP3K3 MAP3K4 MAP3K5 MAP4 MAP4K1 MAP4K2 MAP7D1 MAP7D2 MAP7D3 MAPDA MAPK1 MAPK10 MAPK11 MAPK12 MAPK14 MAPK15 MAPK1IP1L MAPK3 MAPK6 MAPK8 MAPK8IP1 MAPK8IP2 MAPK8IP3
MAPKAP1 MAPKAPK2 MAPKAPK3 MAPKAPK5 MAPKBP1 MAPT MARCHF2 MARCHF3 MARCHF4 MARCHF6 MARCHF7 MARCHF8 MARF1 MARK3 MARK4 MARS1 MARS2 MARVELD2 MASP2 MAST1 MAST2 MAST3 MAST4 MASTL MAT1A
MAT2A MATCAP1 MATN3 MATR3 MAU2 MAVS MAZ MBD1 MBD2 MBD3 MBD6 MBIP MBLAC1 MBLAC2 MBOAT2 MBOAT7 MBP MBTD1 MBTPS1 MBTPS2 MC1R MCAM MCAT MCCC1 MCCC2
MCEE MCF2L MCF2L2 MCFD2 MCHR1 MCL1 MCM10 MCM2 MCM3 MCM3AP MCM4 MCM5 MCM7 MCM8 MCM9 MCMBP MCMDC2 MCOLN1 MCOLN3 MCPH1 MCRIP1 MCRIP2 MCRS1 MCTS1 MCU
MDC1 MDFI MDGA2 MDH1 MDH1B MDH2 MDM2 MDM4 MDN1 MDP1 ME3 MEAF6 MECOM MECR MED1 MED11 MED12L MED13 MED15 MED16 MED18 MED19 MED20 MED21 MED22
MED23 MED24 MED25 MED28 MED29 MED31 MED4 MED6 MED8 MED9 MEF2B MEF2D MEGF10 MEGF6 MEGF8 MEGF9 MEIS1 MEIS3 MEMO1 MEN1 MEPCE MERTK MEST MET METAP2
METRNL METTL1 METTL13 METTL14 METTL15 METTL16 METTL17 METTL18 METTL22 METTL23 METTL25 METTL25B METTL26 METTL2A METTL2B METTL3 METTL4 METTL5 METTL8 METTL9 MEX3C MEX3D MFAP1 MFAP2 MFAP4
MFAP5 MFF MFGE8 MFHAS1 MFN2 MFNG MFSD1 MFSD11 MFSD12 MFSD2A MFSD2B MGA MGAT1 MGAT2 MGAT3 MGAT4A MGAT4B MGAT4C MGAT5 MGAT5B MGME1 MGRN1 MGST2 MGST3 MIA3
MIB1 MIB2 MICAL1 MICAL2 MICAL3 MICALL1 MICALL2 MICOS10 MICOS10-NBL1 MICU1 MICU2 MICU3 MIDEAS MIDN MIEF1 MIEF2 MIEN1 MIER2 MIER3 MIF MIF4GD MIGA2 MIIP MIMS1 MINDY1
MINDY2 MINK1 MINPP1 MIOS MIOX MIPEP MIPOL1 MIR1915HG MIR9-1HG MIS18A MIS18BP1 MISFA MISO1 MISP MISP3 MITD1 MIX23 MKKS MKLN1 MKNK2 MKRN1 MKRN2 MKRN3 MLC1 MLEC
MLF1 MLH1 MLH3 MLKL MLLT1 MLLT10 MLLT6 MLPH MLST8 MLX MLXIP MLXIPL MMADHC MMEL1 MMP11 MMP15 MMP17 MMP2 MMP24OS MMRN2 MMS19 MMUT MN1 MNAT1 MND1
MNMIP1 MNX1 MOB1A MOB1B MOB2 MOCOS MOCS1 MOCS3 MOGAT1 MOGAT3 MOGS MOK MON1A MON1B MON2 MORC2 MORC3 MORF4L1 MORF4L2 MORN1 MORN4 MORN5 MOSMO MOV10 MOV10L1
MPC1 MPC1L MPC2 MPDU1 MPHOSPH10 MPHOSPH6 MPHOSPH8 MPI MPLKIP MPND MPO MPP3 MPRIP MPST MPV17 MPV17L2 MPZL2 MPZL3 MRC2 MRI1 MRM1 MRM2 MRM3 MROH1 MROH5
MROH7 MRPL1 MRPL10 MRPL11 MRPL12 MRPL15 MRPL16 MRPL17 MRPL18 MRPL19 MRPL2 MRPL20 MRPL21 MRPL22 MRPL27 MRPL28 MRPL3 MRPL30 MRPL32 MRPL33 MRPL35 MRPL36 MRPL38 MRPL39 MRPL4
MRPL40 MRPL43 MRPL44 MRPL48 MRPL49 MRPL50 MRPL51 MRPL52 MRPL53 MRPL54 MRPL55 MRPL57 MRPL58 MRPS10 MRPS14 MRPS15 MRPS16 MRPS17 MRPS18A MRPS18B MRPS18C MRPS2 MRPS23 MRPS24 MRPS25
MRPS26 MRPS27 MRPS28 MRPS30 MRPS31 MRPS33 MRPS34 MRPS35 MRPS6 MRPS7 MRPS9 MRTFA MRTFB MRTO4 MSANTD1 MSANTD3 MSANTD4 MSH2 MSH4 MSH5 MSL1 MSL2 MSLN MSLNL MSMP
MSRB1 MST1 MSTO1 MSX1 MT-ATP6 MT-CO1 MT-CO3 MT-ND4 MT-ND4L MT-ND5 MT-ND6 MT1E MT2A MTA1 MTA2 MTA3 MTAP MTARC1 MTBP MTCH1 MTCH2 MTCL1 MTCL2 MTCL3 MTDH
MTERF1 MTERF2 MTERF3 MTERF4 MTF1 MTF2 MTFMT MTFP1 MTFR1L MTFR2 MTG1 MTG2 MTHFD1 MTHFD2 MTHFD2L MTHFS MTHFSD MTIF2 MTIF3 MTLN MTMR14 MTMR3 MTMR4 MTMR9 MTNAP1
MTNR1A MTO1 MTOR MTR MTRES1 MTREX MTRFR MTRR MTSS2 MTUS1 MTUS2 MTX1 MTX2 MUC1 MUC12 MUC15 MUC17 MUC2 MUC20 MUC4 MUC5B MUC6 MUL1 MUS81 MUTYH
MVB12A MVD MVK MX1 MX2 MXD1 MXD4 MXRA7 MXRA8 MYADM MYBBP1A MYBPH MYC MYCBP2 MYCL MYD88 MYDGF MYEOV MYG1 MYH10 MYH14 MYH7B MYH9 MYL12A MYL5
MYL6 MYL6B MYLIP MYMK MYNN MYO15B MYO18A MYO18B MYO19 MYO1B MYO1C MYO1E MYO1F MYO5C MYO7A MYO7B MYO9A MYO9B MYOM3 MYRF MYSM1 MYT1L MZF1 MZT1 MZT2A
N4BP2L2 NAA15 NAA16 NAA20 NAA25 NAA35 NAA40 NAA60 NAA80 NAAA NAALADL1 NAB1 NAB2 NABP1 NABP2 NACA NACC1 NACC2 NADK NADK2 NADSYN1 NAE1 NAF1 NAGA NAGK
NAGLU NAGS NAIF1 NALF2 NAMPT NANP NANS NAP1L1 NAP1L4 NAPA NAPB NAPEPLD NAPG NAPRT NARF NARS1 NARS2 NASP NAT10 NAT14 NAT9 NATD1 NAV1 NAV2 NAV3
NAXD NAXE NBAS NBEAL1 NBEAL2 NBL1 NBN NBPF1 NBPF3 NBR1 NCAM1 NCAPD2 NCAPD3 NCAPG NCAPH NCAPH2 NCBP1 NCBP2 NCBP2AS2 NCBP3 NCDN NCEH1 NCKAP5L NCKIPSD NCLN
NCOA1 NCOA2 NCOA3 NCOA4 NCOA5 NCOA6 NCOA7 NCOR2 NCS1 NCSTN NDC1 NDC80 NDE1 NDEL1 NDFIP1 NDFIP2 NDOR1 NDRG1 NDRG4 NDST1 NDST2 NDUFA10 NDUFA11 NDUFA12 NDUFA13
NDUFA2 NDUFA3 NDUFA6 NDUFA7 NDUFA8 NDUFAB1 NDUFAF1 NDUFAF2 NDUFAF3 NDUFAF4 NDUFAF5 NDUFAF7 NDUFB1 NDUFB10 NDUFB3 NDUFB6 NDUFB7 NDUFB8 NDUFB9 NDUFC1 NDUFC2 NDUFC2-KCTD14 NDUFS1 NDUFS4 NDUFS6
NDUFS7 NDUFS8 NDUFV1 NDUFV2 NDUFV3 NECAB3 NECAP2 NECTIN1 NECTIN2 NECTIN4 NEDD4L NEDD8 NEDD8-MDP1 NEFH NEIL1 NEIL3 NEK2 NEK3 NEK4 NEK6 NEK8 NEK9 NELFA NELFCD NELFE
NEMF NEMP1 NEMP2 NES NET1 NETO2 NEU1 NEU4 NEURL1 NEURL2 NEURL3 NEURL4 NF1 NFASC NFATC1 NFATC2IP NFATC3 NFATC4 NFE2 NFE2L1 NFE2L2 NFE2L3 NFIC NFIX NFKB1
NFKB2 NFKBIA NFKBID NFKBIE NFKBIL1 NFKBIZ NFRKB NFS1 NFX1 NFYB NFYC NGDN NGEF NGLY1 NHERF1 NHERF2 NHLRC1 NHLRC3 NHP2 NHSL1 NIBAN2 NICN1 NICOL1 NIF3L1 NIFK
NINJ1 NINL NIP7 NIPA1 NIPAL1 NIPAL3 NIPBL NIPSNAP2 NIPSNAP3B NISCH NIT1 NIT2 NKAIN1 NKAIN4 NKD1 NKD2 NKIRAS1 NKIRAS2 NKTR NKX3-2 NLE1 NLGN4X NLK NLN NLRC3
NLRC5 NLRP1 NLRP10 NLRP14 NLRP2 NLRX1 NME1 NME2 NME3 NME6 NMNAT1 NMRAL1 NMRK2 NMT1 NOA1 NOAZFP NOB1 NOC2L NOC3L NOC4L NOCT NOD1 NOD2 NOL10 NOL11
NOL6 NOL7 NOL8 NOL9 NOLC1 NOM1 NOP10 NOP14 NOP16 NOP2 NOP53 NOP56 NOP58 NOP9 NOS1AP NOS3 NOSIP NOTCH1 NOTCH3 NOVA1 NOXA1 NOXO1 NPAP1 NPAS2 NPAT
NPC1 NPC1L1 NPDC1 NPEPL1 NPFF NPHP3 NPHP4 NPIPA1 NPIPA9 NPIPB2 NPLOC4 NPM1 NPPB NPR1 NPRL2 NPRL3 NPTX1 NPW NQO1 NQO2 NR0B2 NR1D1 NR1H2 NR1H3 NR2C1
NR2C2 NR2C2AP NR2F1 NR4A1 NR4A2 NR4A3 NR5A1 NR6A1 NRBF2 NRBP1 NRBP2 NRDC NRF1 NRIP1 NRL NRP1 NRP2 NRSN2 NRXN1 NRXN2 NRXN3 NSA2 NSD1 NSD2 NSD3
NSFL1C NSG2 NSL1 NSMAF NSMCE1 NSMCE3 NSMCE4A NSMF NSRP1 NSUN2 NSUN4 NSUN5 NSUN6 NT5C NT5C1B NT5C3A NT5C3B NT5DC1 NT5DC2 NT5DC3 NT5M NTAQ1 NTHL1 NTMT1 NTPCR
NTRK1 NUAK1 NUBP1 NUBP2 NUBPL NUCB1 NUCKS1 NUCLEOLIN NUDC NUDCD1 NUDCD2 NUDCD3 NUDT14 NUDT17 NUDT19 NUDT2 NUDT21 NUDT3 NUDT5 NUDT6 NUDT8 NUDT9 NUF2 NUFIP1 NUFIP2
NUMA1 NUMB NUMBL NUP107 NUP133 NUP153 NUP155 NUP188 NUP205 NUP210 NUP214 NUP37 NUP42 NUP43 NUP50 NUP54 NUP58 NUP62 NUP85 NUP88 NUP93 NUP98 NUPR1 NUS1 NUSAP1
NUTF2 NUTM1 NXF1 NXN NXPE3 NXT1 OAS3 OAT OAZ1 OAZ2 OBI1 OBSCN OBSCN-AS1 OBSL1 OCLN ODAD1 ODAD3 ODAD4 ODC1 ODF2 ODR4 OGA OGDH OGDHL OGFOD1
OGFOD2 OGFOD3 OGG1 OGT OLA1 OLIG3 OMG ONECUT2 OPA3 OPLAH OPRM1 ORAI1 ORC1 ORC2 ORC3 ORC5 ORC6 ORMDL1 ORMDL3 OSBP2 OSBPL2 OSBPL5 OSBPL6 OSBPL7 OSBPL8
OSCAR OSCP1 OSER1 OSGEP OSGEPL1 OSGIN1 OSMR OSTC OTOF OTOP2 OTUB1 OTUD1 OTUD3 OTUD6B OTUD7B OTULIN OVCA2 OVOL1 OXA1L OXER1 OXLD1 OXSR1 P2RX4 P2RX5 P2RX6
P2RY11 P2RY2 P3H1 P3H3 P3H4 P4HB PA2G4 PAAF1 PAAT PABIR1 PABPC1 PABPC1L PABPC4 PABPN1 PACC1 PACRG PACS1 PACS2 PACSIN2 PACSIN3 PAEP PAF1 PAFAH1B1 PAFAH1B2 PAFAH2
PAGR1 PAICS PAIP1 PAIP2 PAK1IP1 PAK2 PAK4 PAK6 PALB2 PALM PALMD PAM16 PAN2 PAN3 PANK1 PANK2 PANK3 PANK4 PAPLN PAPOLA PAPOLG PAQR4 PAQR6 PAQR9 PARD6A
PARD6B PARK7 PARL PARN PARP1 PARP10 PARP2 PARP3 PARP4 PARP9 PARPBP PARS2 PARVB PASK PATL2 PAX8 PAX9 PAXBP1 PAXIP1 PBK PBLD PBRM1 PBX1 PBX2 PBX3
PBX4 PC PCBD2 PCBP1 PCBP2 PCBP3 PCBP4 PCCA PCCB PCDH1 PCDH15 PCDH9 PCDHA11 PCDHB2 PCDHB3 PCDHB6 PCDHGA8 PCDHGC3 PCED1A PCF11 PCGF1 PCGF2 PCGF3 PCGF6 PCID2
PCIF1 PCK1 PCK2 PCLAF PCM1 PCMTD1 PCMTD2 PCNA PCNP PCNT PCNX1 PCNX2 PCNX3 PCNX4 PCSK1 PCSK4 PCSK6 PCSK7 PCSK9 PCYT1A PCYT2 PDCD1 PDCD11 PDCD2 PDCD2L
PDCD5 PDCD6 PDCD6IP PDCD7 PDCL2 PDE11A PDE12 PDE4A PDE4C PDE6D PDE7A PDE8A PDE9A PDF PDGFB PDHB PDIA2 PDIA4 PDIA5 PDK1 PDK2 PDLIM1 PDLIM4 PDLIM5 PDLIM7
PDP1 PDPK1 PDS5A PDS5B PDSS1 PDSS2 PDX1 PDXDC1 PDXK PDZD2 PDZD4 PDZD8 PDZD9 PEA15 PEBP1 PEDS1 PEDS1-UBE2V1 PEG10 PELI1 PELP1 PEMT PEPD PER1 PER2 PER3
PERCC1 PES1 PET117 PEX1 PEX11B PEX11G PEX16 PEX19 PEX3 PEX39 PEX5 PEX6 PFAS PFDN2 PFDN4 PFDN6 PFKFB2 PFKFB3 PFKFB4 PFKL PFKP PFN1 PFN3 PGAM5 PGAP2
PGAP3 PGAP6 PGBD1 PGBD2 PGBD3 PGBD4 PGBD5 PGD PGGHG PGGT1B PGK1 PGLS PGM2 PGP PGPEP1 PGRMC2 PGS1 PHACTR2 PHACTR4 PHAF1 PHB1 PHB2 PHC2 PHC3 PHETA1
PHF1 PHF11 PHF12 PHF13 PHF19 PHF20 PHF3 PHF5A PHGDH PHIP PHKA2 PHKG2 PHLDA2 PHLDA3 PHLDB1 PHOSPHO1 PHOSPHO2 PHRF1 PHTF1 PHTF2 PHYH PHYHIPL PHYKPL PI4KA PIAS3
PIBF1 PICALM PICK1 PIDD1 PIEZO1 PIEZO2 PIF1 PIGA PIGB PIGBOS1 PIGC PIGG PIGH PIGK PIGL PIGM PIGO PIGQ PIGT PIGW PIGY PIGZ PIH1D1 PIK3C3 PIK3CB
PIK3CD PIK3IP1 PIK3R1 PIK3R2 PIK3R3 PIK3R5 PIKFYVE PILRB PIM1 PIM2 PIM3 PIMREG PIN1 PINK1 PIP4K2B PIP4P1 PIPOX PISD PITHD1 PITPNA PITPNM1 PITPNM3 PITRM1 PITX2 PIWIL2
PIWIL4 PJA2 PJVK PKD1 PKIB PKIG PKM PKMYT1 PKN1 PKN3 PKNOX1 PKP1 PKP2 PKP3 PKP4 PLA2G15 PLA2G4B PLA2G6 PLAAT4 PLAG1 PLAGL2 PLAUR PLB1 PLBD2 PLCB3
PLCD1 PLCD3 PLCG1 PLCG2 PLCH2 PLCXD2 PLD1 PLD2 PLD3 PLD4 PLD6 PLEC PLEKHA3 PLEKHA6 PLEKHA7 PLEKHA8 PLEKHB2 PLEKHF2 PLEKHG2 PLEKHG3 PLEKHG4B PLEKHG5 PLEKHG6 PLEKHH1 PLEKHH3
PLEKHJ1 PLEKHM1 PLEKHM3 PLEKHN1 PLEKHO1 PLEKHO2 PLGRKT PLIN3 PLIN4 PLIN5 PLK1 PLK2 PLK3 PLLP PLOD1 PLOD3 PLP1 PLPBP PLPP2 PLPP5 PLPPR2 PLPPR3 PLS1 PLS3 PLSCR1
PLSCR3 PLVAP PLXNA1 PLXNA2 PLXNA3 PLXNB1 PLXNB2 PLXNB3 PLXND1 PM20D2 PMAIP1 PMEL PMF1 PML PMM1 PMM2 PMPCA PMPCB PMS1 PMS2 PMVK PNISR PNKD PNKP PNN
PNO1 PNP PNPLA1 PNPLA2 PNPLA3 PNPLA6 PNPLA7 PNPLA8 PNPO PNPT1 PNRC1 PNRC2 POC1A POC5 PODN PODNL1 PODXL PODXL2 POFUT1 POFUT2 POFUT3 POFUT4 POGK POGLUT1 POGLUT2
POGLUT3 POGZ POLA2 POLB POLD1 POLD2 POLD3 POLD4 POLDIP2 POLDIP3 POLE POLE2 POLE3 POLE4 POLG POLG2 POLH POLK POLL POLM POLN POLR1A POLR1B POLR1C POLR1E
POLR1F POLR1H POLR2A POLR2B POLR2C POLR2D POLR2E POLR2F POLR2H POLR2I POLR2J POLR2J3 POLR2L POLR2M POLR3A POLR3B POLR3C POLR3D POLR3E POLR3F POLRMT POM121 POM121C POM121L12 POM121L2
POMGNT1 POMK POMP POMT1 POMT2 POP1 POP4 POP5 POR PORCN POT1 POU4F2 POU6F1 PPA1 PPA2 PPAN PPARD PPARGC1B PPAT PPCDC PPCS PPDPF PPFIA1 PPFIA3 PPFIA4
PPHLN1 PPIA PPIB PPIC PPID PPIF PPIG PPIH PPIL2 PPIL3 PPIL4 PPIP5K2 PPL PPM1A PPM1B PPM1D PPM1F PPM1G PPM1H PPM1K PPM1M PPOX PPP1CA PPP1CB PPP1CC
PPP1R10 PPP1R12C PPP1R13B PPP1R14A PPP1R14B PPP1R15A PPP1R15B PPP1R16A PPP1R16B PPP1R2 PPP1R27 PPP1R2C PPP1R35 PPP1R37 PPP1R3B PPP1R3C PPP1R3D PPP1R3E PPP1R7 PPP1R8 PPP2CA PPP2CB PPP2R1A PPP2R1B PPP2R2A
PPP2R2D PPP2R3B PPP2R3C PPP2R5A PPP2R5B PPP2R5D PPP2R5E PPP3CA PPP3CB PPP3R1 PPP4C PPP4R2 PPP4R3A PPP4R3B PPP5C PPP5D1P PPP6C PPP6R1 PPP6R2 PPP6R3 PPRC1 PPT1 PPWD1 PRADC1 PRAF2
PRC1 PRCC PRCP PRDM10 PRDM11 PRDM15 PRDM16 PRDM4 PRDX1 PRDX2 PRDX3 PRDX5 PREB PRELID1 PRELID2 PREPL PRF1 PRICKLE4 PRIM1 PRIMPOL PRKAB1 PRKAB2 PRKACA PRKACG PRKAG1
PRKAR1B PRKCE PRKCQ PRKCSH PRKCZ PRKD2 PRKD3 PRKDC PRKN PRKRA PRKRIP1 PRLHR PRM2 PRMT1 PRMT2 PRMT2IP PRMT3 PRMT5 PRMT6 PRMT7 PRMT9 PRNP PROB1 PROC PROKR1
PROM2 PRORP PROS1 PROSER1 PROSER2 PROSER3 PROX1 PRP4K PRPF18 PRPF19 PRPF3 PRPF38A PRPF40A PRPF40B PRPF6 PRPF8 PRPSAP1 PRPSAP2 PRR12 PRR13 PRR14 PRR14L PRR22 PRR23A PRR34
PRR35 PRR5 PRR5L PRR7 PRRC2A PRRC2B PRRC2C PRRG2 PRRG4 PRRT1 PRRT1B PRSS12 PRSS21 PRSS27 PRSS53 PRSS8 PRTG PRUNE1 PRXL2B PSAP PSAT1 PSCA PSD PSEN1 PSEN2
PSENEN PSIP1 PSKH1 PSMA2 PSMA4 PSMA5 PSMA6 PSMA7 PSMB1 PSMB10 PSMB2 PSMB3 PSMB4 PSMB5 PSMB6 PSMB7 PSMC1 PSMC2 PSMC3IP PSMC4 PSMC5 PSMC6 PSMD1 PSMD12 PSMD13
PSMD14 PSMD2 PSMD3 PSMD4 PSMD5 PSMD6 PSMD7 PSMD8 PSMD9 PSME1 PSME3 PSME3IP1 PSME4 PSMF1 PSMG1 PSMG2 PSMG3 PSORS1C1 PSPC1 PSPH PSPN PSRC1 PSTK PSTPIP1 PTAR1
PTBP1 PTBP3 PTCD1 PTCD2 PTCD3 PTCH1 PTCH2 PTDSS1 PTDSS2 PTEN PTGES2 PTGES3 PTGES3L PTH1R PTK2B PTK6 PTK7 PTMA PTN PTOV1 PTP4A1 PTP4A2 PTP4A3 PTPA PTPN1
PTPN12 PTPN13 PTPN18 PTPN20 PTPN21 PTPN23 PTPN3 PTPN4 PTPN6 PTPN9 PTPRA PTPRCAP PTPRE PTPRF PTPRG PTPRH PTPRK PTPRN PTPRS PTPRU PTRH2 PTRHD1 PTS PTTG1IP PUF60
PUM1 PUM3 PURA PURB PUS1 PUS10 PUS3 PUS7 PUS7L PVALEF PVR PWP1 PWWP3A PXDC1 PXDN PXDNL PXK PXMP2 PXN PXT1 PYCR2 PYCR3 PYGB PYGM PYGO2
PYROXD1 PYURF PYY QARS1 QDPR QKI QPCTL QPRT QRFP QRICH1 QRICH2 QRSL1 QSER1 QSOX1 QSOX2 QTGAL QTMAN QTRT1 QTRT2 R3HCC1 R3HCC1L R3HDM1 R3HDM2 R3HDM4 RAB10
RAB11A RAB11B RAB11FIP1 RAB11FIP2 RAB11FIP3 RAB11FIP4 RAB11FIP5 RAB12 RAB15 RAB17 RAB18 RAB1A RAB1B RAB20 RAB21 RAB23 RAB24 RAB27A RAB2B RAB32 RAB33B RAB34 RAB35 RAB37 RAB3D
RAB3GAP1 RAB3GAP2 RAB3IL1 RAB3IP RAB40B RAB4A RAB4B RAB5A RAB5B RAB5C RAB5IF RAB7A RAB8A RABEPK RABGAP1 RABGAP1L RABGEF1 RABGGTA RABGGTB RABIF RABL6 RAC2 RACK1 RAD17 RAD23A
RAD23B RAD50 RAD51 RAD51C RAD51D RAD52 RAD54L RAD54L2 RAD9A RAD9B RADIL RAE1 RAF1 RAG1 RAI1 RALA RALBP1 RALGAPA1 RALGAPA2 RALGAPB RALGDS RALY RALYL RAMAC RAMP1
RAN RANBP1 RANBP10 RANBP2 RANBP3 RANBP6 RANBP9 RANGAP1 RAP1B RAP1GAP RAP1GAP2 RAP1GDS1 RAP2A RAP2B RAPGEF1 RAPGEF2 RAPGEF3 RAPGEF6 RAPGEFL1 RAPH1 RARG RARS1 RARS2 RASA1 RASA2
RASA4 RASAL2 RASD1 RASGEF1C RASGRF2 RASGRP2 RASL12 RASSF10 RASSF4 RASSF5 RASSF7 RAVER1 RB1 RB1CC1 RBAK RBAK-RBAKDN RBBP4 RBBP5 RBBP6 RBBP8 RBBP9 RBCK1 RBFOX2 RBFOX3 RBIS
RBKS RBL1 RBL2 RBM10 RBM12 RBM12B RBM14 RBM15 RBM15B RBM17 RBM18 RBM22 RBM23 RBM24 RBM25 RBM26 RBM27 RBM28 RBM3 RBM33 RBM34 RBM38 RBM39 RBM4 RBM42
